Organism: Homo sapiens
Source: DisGeNET, all sources
Class: Disease or Syndrome

Score 0.1 to 0.3 (20):
- PSMB8 (proteasome 20S subunit beta 8)
- HAVCR2 (hepatitis A virus cellular receptor 2)
- ADAR (adenosine deaminase RNA specific)
- FAS (Fas cell surface death receptor)
- FASLG (Fas ligand)
- CASP10 (caspase 10)
- KIF11 (kinesin family member 11)
- LCK (LCK proto-oncogene, Src family tyrosine kinase)
- PRKCD (protein kinase C delta)
- PSMB4 (proteasome 20S subunit beta 4)
- PSMB9 (proteasome 20S subunit beta 9)
- RASGRP1 (RAS guanyl releasing protein 1)
- RNASEH2A (ribonuclease H2 subunit A)
- TREX1 (three prime repair exonuclease 1)
- SAMHD1 (SAM and HD domain containing deoxynucleoside triphosphate triphosphohydrolase 1)
- ADA2 (adenosine deaminase 2)
- IFIH1 (interferon induced with helicase C domain 1)
- RNASEH2B (ribonuclease H2 subunit B)
- RNASEH2C (ribonuclease H2 subunit C)
- OTULIN (OTU deubiquitinase with linear linkage specificity)

Score below 0.1, mostly text-mined (17):
- BRAF (B-Raf proto-oncogene, serine/threonine kinase)
- SERPINA1 (serpin family A member 1)
- IL1B (interleukin 1 beta)
- PARP1 (poly(ADP-ribose) polymerase 1)
- AGL (amylo-alpha-1,6-glucosidase and 4-alpha-glucanotransferase)
- COL11A2 (collagen type XI alpha 2 chain)
- HMGB1 (high mobility group box 1)
- IL1A (interleukin 1 alpha)
- IL3RA (interleukin 3 receptor subunit alpha)
- IL6 (interleukin 6)
- MAP2K7 (mitogen-activated protein kinase kinase 7)
- RARRES2 (retinoic acid receptor responder 2)
- SFRP5 (secreted frizzled related protein 5)
- TNF (tumor necrosis factor)
- SMUG1 (single-strand-selective monofunctional uracil-DNA glycosylase 1)
- SUCNR1 (succinate receptor 1)
- RHOJ (ras homolog family member J)

Disease: Panniculitis
UMLS: C0030326
